# Charcot-Marie-Tooth disease type 2KK

Organism: Danio rerio
Source: Alliance of Genome Resources disease annotations
Evidence codes: IEA electronic annotation

A Charcot-Marie-Tooth disease type 2 characterized by motor nerves in the lower limbs, leading to gait difficulties with foot drop, increased falls, muscle atrophy of the lower limbs, and areflexia that has material basis in homozygous mutation in the ARHGAP19 gene on chromosome 10q24.

Associated genes (1):
- arhgap19 (Rho GTPase activating protein 19): implicated via orthology, IEA based on ARHGAP19 (Hsa)

Identifier: DOID:0061251
Synonyms: Charcot-Marie-Tooth disease, axonal, type 2KK; CMT2KK
Parent terms: is a Charcot-Marie-Tooth disease type 2; is a autosomal recessive disease
